Organism: Homo sapiens
Source: Harmonizome dataset TISSUES Text-mining Tissue Protein Expression Evidence Scores
Set type: tissue
Association: protein-tissue associations from automated text-mining of biomedical literature
Measurement: association by text-mining

Genes (309):
TMED7, EGFR, TP53, CASP3, SRSF1, HNRNPH3, ASB1, NGRN, BAX, ZFAND5, GPR160, RALY, RPS27L, SKIL, MMP9, GPR65, PI16, CMC2, BIRC5, CCNB1, AKT1, RPL21, PAIP2, RPL27, CDK4,
RPS27, CDK10, CDC25C, MMP2, EIF4A1, PRKAA2, OSCP1, USP22, CRIP2, MAN2C1, CDH1, ELANE, SEC62, LATS2, ANXA5, CDKN1A, INCA1, TWIST1, USP4, TEX101, CDKN2A, BRD7, PDLIM7, SKP2, IFIT3,
TEP1, FPGS, CCND1, SESN2, TLR3, PLK1, STAT3, CEP104, MMP8, SFN, WWP1, ATM, HRAS, PRKDC, CRIP1, UBE2A, ZBTB7A, RORB, CASP9, HNRNPL, MTOR, TERT, TNFRSF10B, ERP29, BTC,
CTCF, KRT6A, VEGFA, CASP8, TNFSF10, ULBP3, SLC43A2, PIGF, ADAMTS9, PHB1, BMI1, ABCG2, UPRT, LRIG1, CDH2, PIM3, CD44, RND3, PLG, BCL2, MIF, KLRK1, ABCC1, CDKN1C, CEACAM1,
ATG5, SOX2, CCNG1, SUCLG2, MT1A, FLOT2, ULBP2, AATF, LAMC2, JUN, EIF4B, MIR31, CDKN2D, HSF2, IFIT1, SOX11, CD81, PTEN, ABCB1, CA9, MMP19, ULBP1, HIF1A, NANOG, MCAT,
CHEK1, TNFRSF10A, EIF4EBP1, NME1, KHDRBS1, ABCC2, DHH, KIR3DL1, MTAP, DICER1, CXCL8, SATB1, H4C3, H4C8, H4C9, H4C12, H4C4, H4C5, H4C6, H4C1, H4C2, H4C15, H4C11, H4C14, H4C13,
H4C16, ME1, TXNDC9, PLK2, COPS5, KIR2DL3, MCRIP2, PTGS2, CCNA1, MIR210, EMP1, TOP2A, GART, LSS, BCL2L1, FN1, NRAS, MAPK11, DDIT3, PLAUR, TSPO, MICB, KIR2DL1, HSP90AB1, HNRNPK,
HSPB1, DAP, DAND5, CDK2, IFITM1, DNTT, ERBB4, TOP1, AK6, TXNRD1, TRPM7, FDFT1, SPAM1, UROD, MARK3, EEF2, RHAG, LGALS1, H2AX, RIPK1, CFB, MTDH, DHFR, MAP1LC3B, TNPO3,
TYMS, FDPS, C1R, DLL4, NTSR1, HDAC6, HMBS, C1S, ZEB2, CAV1, AXL, CTTN, MDM2, MAPK3, MMP3, CAT, BMP6, ITGA6, CTNNB1, XRCC6, ILK, TGFBR1, STAT2, RPS6KB1, EPCAM,
AIFM1, CSH1, CSH2, RAD50, CXCR2, CD151, RUNX1T1, MAPK8, ZFPM1, CDC42, PCSK9, FGFR2, CPA6, ALDH1A1, TLR2, HSP90AA1, NOD1, CEACAM6, ALLC, F10, FLNA, MIR21, ERCC1, PTAFR, AFP,
HPD, HPSE, CPB1, B3GAT2, ENO1, CD47, ANGPT2, MYB, RIGI, PLAU, AGTR1, SARS1, KIR3DL2, FBXO17, CD79A, TLR5, ASNS, CASP2, RAB8A, IGHV3-9, TLR1, CFH, AREG, COL18A1, MRE11,
FGF10, UGT1A6, CXCL2, EIF4G1, RAD51, VEGFC, NFE2, CD63, UBC, KRT1, RPS27A, NFKBIB, RUNX1, MIR146A, GSTP1, SLC35A2, EIF5A2, MMP14, CD9, TFAP2A, UBB, MCAM, UGT1A7, CETN1, UGT1A10,
UGT1A5, UGT1A8, UGT1A4, ANXA1, TRIM37, CCL5, PLIN2, PLAT, ZHX2

Gene set: pharyngeal cell line
